Cell type: Endothelial cell, Undefined, Basal cell carcinoma
Species: Homo sapiens
Database: CellMarker 2.0
Cell Ontology: CL:0000115
Papers: Clonal replacement of tumor-specific T cells following PD-1 blockade. Nature medicine 2019 (PMID 31359002) | Investigating Mechanisms of Response or Resistance to Immune Checkpoint Inhibitors by Analyzing Cell-Cell Communications in Tumors Before and After Programmed Cell Death-1 (PD-1) Targeted Therapy: An Integrative Analysis Using Single-cell RNA and Bulk-RNA Sequencing Data. Oncoimmunology 2021 (PMID 33868792) | c-FOS drives reversible basal to squamous cell carcinoma transition. Cell reports 2021 (PMID 34610301)
Tissue: Undefined
Condition: Basal cell carcinoma

Marker genes (2):
- PECAM1 (platelet and endothelial cell adhesion molecule 1): experiment (PMID 31359002, 33868792, 34610301)
- VWF (von Willebrand factor): experiment (PMID 31359002, 33868792)
